Organism: Danio rerio
Source: ZFIN single-gene phenotypes, by affected structure or process
Aspect: biological process

Genes whose perturbation gives this phenotype (5):
- als2b (alsin Rho guanine nucleotide exchange factor ALS2 b): (disrupted) WT + MO1-als2b ZDB-PUB-080622-17
- mib1 (MIB E3 ubiquitin protein ligase 1): (disrupted) mib1<ta52b/ta52b>; sqet33Et/+ ZDB-PUB-130308-5
- slc16a2 (solute carrier family 16 member 2): (disrupted) AB + MO5-slc16a2 ZDB-PUB-140601-8
- spg11 (SPG11 vesicle trafficking associated, spatacsin): (disrupted) WT + MO2-spg11 ZDB-PUB-100420-31; (disrupted) WT + MO1-spg11 ZDB-PUB-100420-31
- zic6 (zic family member 6): (disrupted) sqet33Et + MO1-zic6 ZDB-PUB-130308-5

Further genes annotated to more specific terms (25):
- boc (BOC cell adhesion associated, oncogene regulated)
- fmr1 (fragile X messenger ribonucleoprotein 1)
- tal2 (T-cell acute lymphocytic leukemia 2)
- plod3 (procollagen-lysine, 2-oxoglutarate 5-dioxygenase 3)
- nkx2-9 (NK2 homeobox 9)
- racgap1 (Rac GTPase activating protein 1)
- dre-mir-26b (microRNA 26b)
- evx2 (even-skipped homeobox 2)
- olig2 (oligodendrocyte lineage transcription factor 2)
- surf1 (SURF1 cytochrome c oxidase assembly factor)
- cox5ab (cytochrome c oxidase subunit 5Ab)
- cox5aa (cytochrome c oxidase subunit 5Aa)
- clp1 (cleavage factor polyribonucleotide kinase subunit 1)
- htr1ab (5-hydroxytryptamine receptor 1A b)
- nkx2.2a (NK2 homeobox 2a)
- evx1 (even-skipped homeobox 1)
- musk (muscle, skeletal, receptor tyrosine kinase)
- gata2a (GATA binding protein 2a)
- gata3 (GATA binding protein 3)
- rest (RE1-silencing transcription factor)
- prdm12b (PR domain containing 12b)
- fzd8a (frizzled class receptor 8a)
- disc1 (DISC1 scaffold protein)
- gli3 (GLI family zinc finger 3)
- sulf1 (sulfatase 1)

Phenotype: spinal cord development
The process whose specific outcome is the progression of the spinal cord over time, from its formation to the mature structure. The spinal cord primarily conducts sensory and motor nerve impulses between the brain and the peripheral nervous tissues.
Identifier: GO:0021510
Parent terms: is a animal gross anatomical part developmental process; part of central nervous system development
Child terms with annotated genes: spinal cord patterning (6); cell differentiation in spinal cord (24); ventral spinal cord development (22)
